Organism: Dictyostelium discoideum
Source: Gene Ontology annotations
Aspect: molecular function
Evidence codes: IEA electronic annotation; ISS sequence or structural similarity

Genes annotated directly (1):
- DDB_G0286833 (hypothetical protein): enables, IEA; ISS

GO term: 3-beta-hydroxysteroid dehydrogenase [NAD(P)+]/C4-decarboxylase activity
Catalysis of the reaction: a 3-beta-hydroxysteroid-4-alpha-carboxylate + NADP+ = a 3-oxosteroid + CO2 + NADPH.
Identifier: GO:0000252
Synonyms: 3beta-hydroxy-4beta-methyl-5alpha-cholest-7-ene-4alpha-carboxylate:NAD(P)+ 3-oxidoreductase (decarboxylating); C-3 sterol dehydrogenase (C-4 sterol decarboxylase) activity
Parent terms: is a steroid dehydrogenase activity, acting on the CH-OH group of donors, NAD or NADP as acceptor
Child terms with annotated genes: 3-beta-hydroxysteroid dehydrogenase (NAD+)/C4-decarboxylase activity (1)
